Organism: Arabidopsis thaliana
Source: Plant Cistrome DAP-seq (O'Malley et al. 2016) (part 1 of 2)
Assay: DAP-seq on native, methylated leaf genomic DNA
Peaks: 16141
Target rule: peak summit from 1,000 bp upstream to 200 bp downstream of the gene start

Genes with a peak near their start (5148):
AT1G11800, SK13, AT5G09840, GATA23, CRK23, AT5G26114, AT3G14490, CKL6, PnsL1, PFK7, AT1G70000, RLP47, AT1G56555, AT4G05540, PUB12, AT4G00700, AT1G25260, AT5G42223, IRX6, AT3G60410, TET13, AT1G50220, sks13, PAP28, CKB3,
AT2G01640, AT1G33230, AT2G19890, AT1G55760, CID7, AT5G36260, AT3G26910, AT2G39710, AT3G13277, AT1G76780, AT1G29100, AT1G80720, SDP1-LIKE, AT5G40400, UBC29, AT5G44960, FUT10, AT2G19310, RHS16, AT1G02540, AT2G39782, BXL2, AT2G42180, AT5G52552, ABCB18,
THFS, AT3G47660, AT5G42850, AT4G32924, RPL24A, AT4G36470, AT5G37160, IQD13, AT2G32520, AT1G52910, AT5G33421, PHB4, AT1G72760, AT5G14730, NHO1, DJ1A, AT1G57770, VAMP726, IRX15-L, CSLB03, NAC049, GSTF12, AT1G19980, AT2G18900, HBT,
AT3G13690, AT1G45240, AT2G15730, AT1G80133, AT1G56270, PTEN1, AT1G14250, AT1G23780, AT5G14890, AT1G43010, ATSRL1, AT3G52330, AT3G52460, AT1G26795, AT3G01800, CYP71B9, AT4G29250, AT2G21510, FDH, AT3G44765, HB16, EMB1270, AT3G01513, AT5G42420, SPL7,
AT5G61180, AT3G45210, KCS6, AT2G27730, SKIP1, RDUF1, XIF, AT3G12420, AT2G32910, COBL10, AT2G27130, ENODL18, AT2G34030, AT3G28510, AT1G61740, AT1G73380, RAB8, AT1G05615, AT5G47455, CBL2, AT4G34930, AT3G52320, AT4G37510, DMP7, AT3G22723,
TASIR-ARF, AT4G19570, AT1G73320, AT3G58730, FNR1, CYCD7;1, AT3G11780, AT1G14970, AT4G32790, AT2G24390, IGMT4, AT4G14990, AT3G52285, AT4G35335, AT4G15150, AT2G43880, AT2G19290, TAF11b, RR18, AT2G02410, FLA17, AT4G25740, PLL4, AT4G34215, AT2G29930,
AT2G28315, BAM6, GSTU7, AT2G15740, MYB88, AT4G33610, AT1G70420, AT5G54930, CLE25, AT3G60800, NAC094, AT4G20250, BG5, NAPRT1, AT4G37080, AT5G43520, 3BETAHSD/D1, CPK29, AT1G27700, AT5G01734, AT1G80620, AT5G38700, AT1G64020, GSTU2, HT1,
ALG10, AT2G06908, AT5G38390, AT4G26880, AT1G56620, AT3G10680, RR17, ATG8E, AT4G11580, AT1G80520, IRT3, AT3G08670, GRH1, AT4G28140, AT5G16286, OVA2, VPS46.1, AT5G58990, SKL1, AT5G20160, AT1G66820, IRE, ABCC3, AT5G37930, AT3G13010,
CIPK21, AT3G02670, ARL1, GATA27, PKT4, AT1G32700, AT2G21680, AT1G09176, MYB83, ARI14, AT3G11385, AT5G57970, AT5G06590, AT1G52990, AT3G56160, bZIP42, AT1G09650, A/N-InvD, AT3G59270, AT2G47740, AT1G60420, AT2G18193, AT1G12460, AT3G53550, AT5G01260,
MOP10, QWRF6, AT1G47680, PTR1, AT4G22592, AT3G50190, HB2, GATA12, AT4G28030, ATAN11, KCS19, AT3G05741, AT4G22754, CRR4, AT1G70960, AT1G50890, AT1G43600, AT2G34530, AT1G30190, AT2G29780, AT4G33690, NAC052, AT2G31410, AT5G58412, AT1G24095,
AT3G11770, AT4G20200, AT5G37050, AT1G49405, CIPK17, GRXS13, PUR7, SMO1-2, LOG5, AT1G70780, AT4G37022, AT4G23470, AT2G04920, AT1G34050, GAE3, UGT73C6, CAN, MKK5, AT3G29033, AT5G59616, PRX52, AT5G10830, AT5G52420, AT3G20260, AT4G04972,
U6-26, BBX9, AT2G44130, AT1G19740, AT1G24420, AT4G34360, ABCF4, IRX14, OFP17, CDG1, EMF1, AT2G37110, AT2G36860, AT2G24240, AT5G10820, AT3G46450, AT1G05270, AT2G22650, AT5G41170, AT1G26890, AT5G15940, PLDGAMMA3, AT5G37040, AT3G09980, AT3G58020,
AGL52, AT5G60710, AT4G33280, AT1G68568, AT2G42480, AT2G43240, AT4G33400, AT1G14910, DWA3, EMB2758, AT3G54040, SMT2, AT4G25780, AT5G48205, ATERDJ3B, AT1G31710, AT3G49230, AT3G59170, AT5G37920, ISA1, VSR7, AT5G43460, FED A, SEC22, AT5G23710,
AT2G22580, RBOHB, AT4G21705, AT5G02960, AT5G18160, AT3G47020, SCO1, APC1, IQD3, ABCI12, AT2G46850, AT5G53700, AT1G11510, AT1G72920, AT3G01250, AT3G24260, AT3G43950, GLYI8, TUB4, AT1G24430, AT1G50120, AT2G28570, AT1G08160, JAZ3, DREB2C,
CYP96A15, AT5G14520, MYB67, CYP89A9, AT1G31935, AT1G34110, AT5G14030, AT1G60545, AT5G01030, RLP7, AT5G60615, AT5G52430, AT4G29580, AT3G44755, AT1G16680, AT3G59052, AT1G47885, AT4G03450, ANNAT4, AT1G75090, XIP1, XIC, AT4G39952, WRKY50, scpl20,
AT1G56085, SYTB, TPS02, AT2G02720, ROPGEF5, MSL6, ChiC, AT1G11100, AT3G10590, AT5G55055, AT4G05470, MAP2B, XTH26, HCF106, AT4G17200, AAE14, AT1G48953, AT4G18230, AT2G27228, AT5G42050, AT3G05070, UMAMIT27, OPT3, ATOZI1, AT1G72800,
CYP71B34, MAP65-8, ProT3, TRM14, AT5G47290, AT4G04750, AT3G45390, AT3G42950, CYP86C3, AT3G62097, AT2G40200, MYB86, AT2G17710, AT5G05370, GPAT5, MPK9, AT3G57680, NACA3, AT3G51360, IBR5, LAC7, AT1G63570, PKDM7D, AT4G39110, AT3G16200,
AT3G18960, AT1G26720, AT4G25580, AT4G00975, AT5G16990, AIP3, AT2G41820, CYP705A12, AT2G12475, RKD2, AT2G30710, GATL4, VAG2, XTH10, AT5G46510, FAP1, AT3G47540, AT1G29465, RNR2A, AT1G22700, ZAT7, AT3G53320, AT1G45688, AT5G05790, AT1G19320,
LCR2, AT2G04850, AT2G27740, AT3G45730, AT1G18470, GulLO7, AT5G61880, AT5G17350, PDS1, AT2G21550, BGAL4, AT3G05280, AT4G21215, AT2G15130, AT1G41920, TOC75-III, OZF2, ATDUF1, AT5G05330, AT2G24410, GGH3, AT1G63420, SK19, STP12, AT1G65830,
AT1G75870, AT3G60647, AT5G51260, AT5G57510, AT1G67400, AT4G08520, AT5G38396, SHM7, RLP36, AT3G54190, ICK1, AT5G50230, CYP718, SARA1A, AT1G52780, AT2G25050, AT4G19006, AT3G13898, CYP96A11, ENODL9, DUR, AT1G16560, AT2G23834, sks18, BETA-OHASE 1,
AT1G49990, AT1G73020, AT2G03330, AT5G10130, COR27, CRK15, AT5G08315, AT4G03200, HDA18, VSR5, CPK25, AT1G61880, AT3G15830, AT5G09770, AT1G51720, NRAMP2, ZF2, AT3G46760, AT2G17740, AT1G66860, AT4G34780, KPL, AT5G46710, AT1G33475, AT3G13230,
AT3G12540, AT1G62220, AT1G63190, AT1G10090, EDA35, AT3G27090, AT1G65000, AT1G49350, AT1G67050, ARP2, AT2G16800, PRA8, PSB28, AT5G62300, AT1G67238, ABCA3, AT3G24450, AT1G10530, AT2G28970, AT5G38570, GUT2, U6-29, AT5G26100, ABCA11, NFD4,
PP2-B8, REM22, TRFL1, ASL1, AT4G03285, AT2G37670, UMAMIT28, AT1G19020, RBL, AT2G18330, AT1G23510, GH9B16, AT3G49550, PRR9, CCP2, AT5G48500, AT3G59845, AT4G28330, AT3G51190, AT4G11570, ANX2, 4CL3, AT1G30757, RPT5B, AT1G59860,
MIOX2, IAR3, PDE345, ABCB11, LECRKA4.1, AT1G32250, AT2G46170, LTL1, MC2, AT1G01890, AT5G14510, AT3G03620, ABCA6, AT4G26370, AT5G26130, AT4G31070, AT1G69570, AT3G21570, IRX14-L, AT2G18720, ABCC13, AT5G44578, AT3G45510, BAG1, AT1G26730,
AT1G09310, ADS4, AGC1.5, AT1G20800, AT3G22690, GPAT9, mMDH1, AT1G22470, AT3G56900, AT4G01895, AT2G44581, AT3G63360, XPB1, AT2G01175, AT5G38000, AT5G20610, AT2G03110, AT5G03830, CCL, AT5G48385, GATA1, RHC2A, PIPK11, AT2G42300, AT5G02385,
OEP16-3, ACHT3, SK5, CLE16, PLIM2b, IDH1, AT2G35120, AT5G58750, AT1G47920, AT1G27470, NIA1, ABCG16, AT2G02960, AT2G41415, AT4G01230, AT3G03770, AT2G01920, AT3G60328, MGP, GLYI7, AT4G23915, AT4G32970, GRL, AT5G64980, AT5G55050,
THA1, RUXF, IBH1, AT4G23580, SE, GRP2B, ASHH3, AT2G05430, EMB3113, AT1G30260, MES10, AT1G30050, MIR398c, AT1G75650, AT4G26790, AT2G45750, DREB2A, cPT9, ERF71, AT4G11590, AT3G26010, F8H, AT4G05494, IDH-IV, AT1G80850,
AT5G13350, AT4G10507, AT5G07090, DMR6, AT2G45590, AT1G56670, FAD5, NAC077, AT4G38870, RAC2, AT1G22690, AT5G26190, AT3G30805, PP2-B10, AOX1B, AT2G30942, PDH-E1 BETA, AT2G40711, AT4G24430, AT1G11710, AT3G09550, AT3G53490, AT3G30705, AT4G22470, AT2G32130,
AT4G05590, RLP12, AT1G69485, AT2G19090, LAG13, AT3G61300, AT5G26180, AT3G58410, AT3G25597, AT5G53880, AT2G03250, AT4G18335, CYP98A9, AT2G21980, AT1G74010, CASP1, AT5G02970, AT4G16930, AT2G23348, PDE135, EXPA14, AT3G43910, AT5G19880, RPS6, AT3G05470,
EXO70C2, LTP5, AT1G77280, PFK6, AT1G06330, AT2G36500, AT4G33970, SPR1, UBP25, AT3G61290, AT3G05450, AT1G47578, AT4G13210, BAM3, AT5G52270, PER64, SLK3, AT5G42510, ADF6, AT3G54780, HIR2, CLE18, ATOEP16-4, ENODL4, ATHB13,
GLP10, IRX1, TIM10, ARI13, AT2G20500, HB-7, AT2G16530, AT1G74360, AT1G76360, AT4G39700, Toc90, AT3G28780, AT5G52680, AT3G54804, AT2G28580, AT1G61440, AT2G29360, HFR1, PIF7, HSFA7A, AT5G11820, AT1G71280, AT4G25290, DI21, AGL30,
AT1G49830, AT5G13845, AT4G38052, SRC2, AT5G37310, MIR398a, BGAL9, AT1G09300, GALK, CUL3B, AT3G25600, AT1G50690, SR, SDH1-2, AT5G37430, AT1G60640, AT5G28190, PPa3, AT2G28710, AT4G15970, AT5G59055, AT3G54240, AT1G25275, AT2G20805, PAL4,
AT1G67020, CRK31, SHN1, LRX1, MAP1B, AT1G20120, AT4G10820, GTE3, HON4, AT3G58210, AT4G33170, AT1G76020, ACR8, CYP71A25, AT1G27690, AT2G40530, AT1G32140, AT3G63003, AT5G44550, PUB25, AT5G38490, AT1G71370, AT4G31170, AT1G49730, FLA9,
AT1G59885, AT5G17090, UBC30, SGR5, AT1G33670, RTFL2, AT5G65535, AT1G01540, AT1G78620, AT2G21727, AT3G59250, AT4G36820, TOC33, AT2G01970, SUC5, PERK9, DIM1B, AT3G19310, DXPS1, AT2G38580, AT1G03320, AT1G67270, CLPB3, AIRP2, POM1,
ERCC1, AT1G18382, AT1G16705, EDA24, AT1G22290, AT1G79910, AT5G64220, AT1G49280, DAR5, AT5G18220, AT4G01760, HCF173, AT2G29370, AT1G48870, TIM17-1, AT5G04267, AT4G05060, EMB1674, FTA, AT5G57345, AT2G12900, CYP83B1, AT5G11027, AT3G50835, NSP5,
IAA18, AT4G30662, BGLU1, SMO1-1, AT3G26130, CLL1, AT3G51580, RALFL7, AT3G42550, AT5G64030, AT1G57550, VPS34, TPX1, PRA7, AT1G05960, NAC023, SERAT2;1, DIN10, AT1G72220, AT3G57000, ISI1, AT3G25573, AT1G75070, AT1G75510, AT5G43020,
AT1G23830, AT5G67640, AT5G38250, CYP96A14P, HIS1-3, AT2G22270, ATBET12, PAD1, AT2G23060, AT2G19410, AT2G24285, AT1G29110, AT1G19470, AT5G63063, DIR6, ERO1, ASE3, AT1G03720, AT4G00560, APG8A, VAB2, AT5G28730, AT5G56820, AT1G21470, AT1G74910,
AT3G09870, AT3G23570, AT3G26490, AT4G39300, AT5G43450, AT4G39840, DCP1, AT5G22788, ACLB-2, AT1G76600, AT1G65342, AT2G21725, MIR158a, SPS2F, LHY, AT3G01313, AT3G27640, CYL1, CEP3, NEK4, AT1G19370, AT5G27220, AT2G43160, AT2G42370, ACLA-2,
Nek7, UGT73C7, AT5G54370, AT3G50910, AT1G68810, AT1G31960, AT5G25420, AT3G22620, AT1G10455, AT5G52390, AT1G63855, cycp3;1, RGTA2, AT3G23255, AT5G60805, WRKY17, HIR1, AT5G26080, AT5G12270, AT3G61610, CDC20.1, AT2G38790, TPR13, AT5G48660, AT4G18540,
MPK5, AT3G20200, ARF23, AtIPCS3, AT2G30460, PAP9, WLIM1, AT5G12100, AT1G35330, NHL25, NF-YA10, AT5G41530, AT5G65030, AT5G40140, AT5G14700, AT5G44345, AT3G05350, AT4G02160, EPR1, scpl44, ENA, AT3G51632, AT1G52110, AT4G31530, RALFL5,
MEF18, AT5G66540, ERF2, RABG3B, AT3G13800, HGL1, PSAE-1, AT1G65120, UMAMIT33, AGL101, ENODL6, GGPS2, AT3G14470, AT4G01330, AT1G72230, AT3G24250, AT4G18905, AT1G80530, AT3G13930, AT3G17800, AT4G40065, AT1G31720, AT3G01190, AT5G24940, AT5G08110,
AT2G36854, AT1G26880, AT2G22660, MIR167c, LpxD1, AT1G77260, ARCK1, TRM31, STP4, AT5G14690, AT1G33102, AT1G77790, AL3, AT3G62850, AT5G50290, AT5G46105, AT5G10210, AT4G38092, MES3, AT4G28290, CYP705A2, U2.2, AT3G13500, AT1G09410, EMB2217,
AT1G06830, AGL51, AT5G67430, AT3G23170, AT5G05900, AT3G61870, LCR54, DD11, AT3G12850, AT5G28320, AT1G52450, AT3G16600, GulLO6, CID6, PAB1, AT4G10210, AT1G64800, AT5G67200, AT2G05310, AT3G09960, EXO70D2, AT3G05460, OFP6, AT1G71290, AT2G41178,
AT3G11510, MIF3, RALFL8, NAT7, LCR32, PYL2, AT5G60310, AT3G05320, AT4G22250, MIR822, BEL10, SAG12, NAC050, AT1G20530, AT3G62730, AT4G33490, AT5G19850, ATAUX2-11, AT3G23270, AT1G44125, CRK36, AT4G24030, AT4G12190, NSP3, AT4G09120,
SCPL7, CYP704B1, AT4G32080, GPAT1, AT2G29263, AT1G05562, AT3G20850, MYB11, FBD1, SPL2, AT1G75210, AT5G12280, AT3G60810, NAP7, AT3G07070, OTP80, MIR397a, AT1G05990, HVA22J, AT4G29710, AT4G14530, PTAC16, VOZ2, CDKB2;1, SNRK2.5,
PERK14, AT1G53070, PRMT6, ATAB2, AT1G53366, UBP18, ML3, MEF22, AT3G49350, AT2G15630, ARFA1D, AT4G19820, AT1G64620, EMB1865, DAZ1, AT3G47670, AT3G23955, NAC090, AT3G60370, GSTU22, TOP1BETA, AT4G07408, CYP71B2, AT4G17650, AT1G05085,
AT4G38860, AT1G70550, AT1G26430, AT5G14995, AT1G03660, CYP96A4, AT3G11380, AT5G58980, SNRK2.9, ROPGEF1, AT1G79570, RUG3, FIM1, AT5G16090, AT1G72850, AOX1C, AT1G66510, AT3G54000, AT2G21360, YUC8, AT4G08310, AT5G19025, CAT2, CES101, emb2394,
sks3, CAX6, AT1G20225, PDLP1, AT4G32800, AT5G62510, GRF8, AT2G20760, AT5G05020, AT1G69460, LHT7, AT5G40970, AT1G68820, AT5G61190, RPM1, GAMMA-VPE, PCAP1, AKR4C8, UGD2, AT1G31990, AT3G18900, CNGC15, AT1G26970, NOL, ALF5,
ABCA2, AT1G18390, AT1G27890, MBD9, AT5G57610, AT3G02840, FRO5, AT1G33970, AT2G18360, MGD1, PFI, AT1G71730, NDP1, AT3G56720, AT1G51650, AT2G46375, RK3, AT4G36120, AT1G22860, AT1G53660, AT5G11990, AT3G23040, AT1G02670, AT3G48840, AT3G47180,
AFO, AT5G65274, AT3G60090, AT4G39360, AT5G22960, LEA7, SHH1, FLA12, AT2G29250, AT5G08250, AT1G10610, AT3G21210, AT1G57600, AT1G33010, AT2G18860, AT4G29920, ETG1, AT1G63720, AT4G15810, AT3G53010, GAUT12, AT1G59865, AT1G72140, TOC64-V, AT1G51210,
KAC2, AT5G59070, AT1G50680, CAT9, PTAC2, AT5G27850, CHR1, HSP17.4, GSNAP, AT2G31700, AT2G32150, GDAP1, DEP, PDK1, OTP86, NRP1, AT1G14330, ABCC10, LAC17, AT3G48940, AT2G42485, CLE22, AT3G15960, AT2G42910, AT4G09420,
AT4G03580, AT3G11560, AT4G08910, AT5G50340, MCM5, DSS1(V), AT3G27200, AT3G25960, AT1G13750, AT1G11110, PUP16, AT1G20520, HMA2, emb2444, TAP38, AT1G65710, AT3G01316, AT1G48740, CRK5, AT2G23360, AT3G24710, AT2G05060, GLTP1, AT2G45315, AL7,
AT2G30540, AT5G42325, AT3G20220, AT3G12502, AT3G17350, MES1, SIP4, AT3G05165, AT4G12170, AT2G46995, AT3G52561, AT1G73760, AT5G42210, HSL1, AT4G32785, AT3G14170, AT2G15695, AT4G19095, SBT4.13, AT2G20360, AT2G17845, AT1G63410, AT3G61389, AT1G75800, AT5G53960,
AT3G07820, PIRL3, AT5G10690, AT1G16905, AIRP1, DUF4, CLE1, AT1G50270, AT3G14240, AT2G32820, AT4G28790, GT72B1, AT2G21670, MPK7, LPAT3, AT3G28580, AT1G61930, AT5G59050, AT5G67630, AT5G01320, AT5G11830, AT3G25013, UGT85A1, AT5G58820, AT5G52990,
AT3G19330, FRS7, AT1G23160, AT4G08280, MIR156d, AT4G32140, AtRZ-1b, AT1G60680, AT1G59630, AT1G30282, PUX3, VAT1, AT2G43890, AT4G19160, ABI2, AT1G30755, AT4G00600, AT1G73710, MIOX4, AT2G27060, AT3G01860, AT1G52460, AT5G07800, ABCB3, AT5G59540,
AT4G02005, RABH1e, TUA4, HGO, AT3G04820, AT3G53065, AT4G37660, AT5G03810, AT1G02550, AT2G39960, AT1G48950, IQD31, NAC046, CYC1BAT, AT4G30350, AT5G02610, AT5G07030, AT4G26375, AT5G43440, NAC011, BI1, HEXO3, AT1G34030, AT1G16225, SPP1,
AT3G51325, AR401, AT5G32597, AT1G01170, AT4G10290, ULI3, DRH1, AT1G63100, AT5G43560, AT5G38270, AT4G02733, AT5G49850, AT3G16350, AT2G46690, AT1G64255, AT3G51730, AT1G52490, CYP709B3, AT1G30750, AT5G07600, AT4G03965, scpl29, RING1, NAC015, AT4G29033,
AT5G25930, PHS2, AT3G08530, AT3G05905, SIS3, WOX5, SSL1, AT3G15770, AT1G74460, AT5G53050, FOLB2, LCR41, AT5G54480, PHT1;9, AT3G01030, AT3G16610, CBF2, AT1G73860, AT3G46750, AT1G69572, PBS1, COBL6, AT5G07760, AT5G49280, AT1G24580,
AT1G13310, IRX9, AT3G13780, GFAT, ROPGEF9, AT5G44950, AT4G12065, AT1G25320, AtNug2, AT3G27340, LCR60, AT1G29570, AT1G32860, PIMT2, AT1G52618, AT3G03610, PQL3, GAUT10, AT5G43390, AT4G08640, AT5G52330, AT3G11285, AT1G75290, HVA22A, AT1G23530,
AT1G19310, AT5G66050, AT5G58300, AT5G08560, RPN12b, AT1G13470, AT2G41610, SWEET12, AT3G13275, CYP89A2, AT5G63225, PAPP2C, IMPA-5, AT3G46690, ARO1, AT5G57760, AT3G56810, AT1G33260, AT4G15053, CYP96A1, AT4G39955, AT5G55980, AT1G33750, AT4G23590, XSP1,
RPN12a, AT1G51130, AT1G60505, AGP21, DCL4, AT5G05230, AT4G30872, cpHsc70-1, RALFL20, AT5G54365, AT1G12000, AT3G45320, AT4G16060, AN, AT1G27213, AT3G59460, TPR12, SK21, ORC1B, AT4G05497, AT3G24460, HAI1, AT1G70110, AT1G64680, SS4,
AT2G35605, AT1G16260, AT1G70650, AT1G15860, JAZ8, DYT1, AT1G21440, AT1G03520, AT4G16095, AT4G28200, SK3, AT2G43860, AT3G59110, AT5G47300, MAPKKK9, RLP48, AT3G24240, IQD20, SHOT1, AT1G10050, AGL97, UBP1B, AT5G03390, AT5G54062, AT3G23060,
AT2G24420, AT4G28480, AT3G60075, AT2G34540, AT4G02870, AT3G17530, AT4G29770, CPNIFS, EDA30, AT5G18320, AT3G06240, AT5G67410, HDR, ALMT9, AT5G14360, PAB6, AT1G27090, AT4G25070, AT3G24615, AT2G31335, AT5G05750, CSI1, AT1G26650, AT4G36130, CESA1,
AT1G62170, GSTF7, AT5G38720, AT1G66360, AT5G60335, AT3G21790, AT1G31550, AT4G31265, VIM5, EC1.3, AT3G01450, AT2G36355, AT5G56530, AT3G13600, AT3G05190, AT1G78990, EPF2, SCRL13, AT1G08610, AT5G24390, AT5G54865, AT4G13100, APK2A, ATPMEPCRD, AT4G11690,
VEL1, APG5, AT1G13200, AT3G48450, UGT76C1, OPT2, AT5G23170, AT3G44100, AOX2, AT1G01305, AT3G27210, AT5G25550, AT5G48680, AT2G20720, AT1G31250, ROP1, AT5G01880, CRD1, AT4G01030, CRK11, AT5G62780, AT3G07190, AT3G52350, TRFL4, AT1G53633,
AT4G08740, AT2G30505, Tic20-IV, AT1G19620, AT4G09300, CML38, ARR7, FUS12, AT1G01390, AT5G16880, GLX2-4, AT4G17713, AT3G57790, AT5G23535, SCRL23, AT3G25410, AT5G57270, UGT87A2, AT5G48510, AT2G44925, AT1G29210, AT1G01453, ACP1, AT3G19010, AT3G25120,
AT5G57960, AT1G65130, IAA5, AT4G21260, AT4G21770, AT2G32320, TPPG, AT3G14200, AT3G57250, AT4G36790, AT4G40085, LPLAT2, AT3G20460, TRM34, AT2G22802, AT3G11370, AT5G27920, TAS3, DAZ2, EMB2083, AT3G44400, AT2G41800, GSTF6, BBD1, CDPK2,
EPC1, PHT1;8, VATG3, MEE48, AT3G48770, RPK2, AT1G58602, PnsL2, AT3G56230, AT5G05945, AT4G16720, AT3G27230, AT5G11490, AT1G12855, CYP96A2, AT2G16730, AT2G26800, AT2G43930, AT1G62981, BIGYIN, AT4G30030, AT2G05360, AT3G16210, CBL8, AT1G29850,
CML43, AT4G10010, AT1G67410, ABAP1, GDI1, AT2G14500, AT3G03405, AT5G23280, AT5G24880, AT1G22660, AT2G39855, SAUR20, ROPGEF7, XXT4, AT1G34060, emb1473, AT2G20080, CAM6, ALIS1, AT3G56510, AT4G33560, AT5G22190, GLN1;4, CYCA3;3, AT2G33620,
SPO11-2, AT1G13410, AT1G43630, AT2G29800, ABCG17, CPK31, AT4G03140, ATMPK8, WUS, AT5G26300, AT5G48440, AT4G24025, ASD2, AT3G20650, AT1G69630, AT1G52315, AT5G27550, AT5G53451, AT5G48940, AT5G46920, SP1L5, AT1G75280, AT4G13620, CYP71B10, MIR834,
AT2G19750, AT1G17960, A7, AT3G07890, AT4G31810, AT1G16489, AT4G09130, ALP, AT1G11240, AT5G20600, WAK5, AT5G51110, AT5G02090, TDX, AT5G56120, AT3G58035, RHS19, AT4G26460, ANNAT8, ATL1F, AT2G32600, AT3G50290, AT3G28830, UNE18, MYB26,
AT3G18840, SAL2, AT3G03773, AT1G80150, AT1G61180, EMB93, RKP, TBL24, AT5G46850, AT4G33920, TCP24, sks16, UMAMIT22, AT3G50400, SVL3, emb2731, AT4G10430, LAC11, AT1G69480, AT3G25577, BAM5, AT4G03290, BHLH101, BAT5, AT4G13710,
AT1G22100, AT2G47880, AT3G05150, AT2G18270, NRAMP6, UBC33, AT3G63480, AT5G48690, AT5G48730, AT5G02830, PAB4, ACP4, AT5G20440, CBSX3, RUG2, AT2G20515, CRK8, AT1G72190, AT3G11310, SKS1, AGC2-1, NET1D, AGO3, APY1, AT5G62150,
GER1, AT5G51180, MSL5, MIR156h, GATA16, AT4G29905, EMB3135, AT3G22410, AT5G28910, PEI1, AT1G54620, AT1G35170, BPC6, AT2G43250, LHCB4.3, AT5G36280, TRM12, AT4G34330, PrfB3, AT1G70030, AT1G56060, ALDH3H1, NAC012, AT4G35500, AT2G29300,
AT1G48230, CYP710A3, AT3G27770, AT3G51690, CLE10, AT5G66790, PYL3, AT3G51320, AT5G66180, AT2G03610, AT3G19320, AT1G45238, AT1G23570, AT4G17780, GAUT14, UGT89B1, MIR160c, AT4G31620, THO1, IAR4, AT5G48710, AT3G08947, MIR827, AT3G23900, FAR7,
AT2G15185, AT1G21528, ATBRXL2, AT3G19530, AT4G15700, RNS3, AT1G63360, MIR173, NRT1.7, ABCA7, LRX2, AT3G61720, AT4G29630, AT5G54855, LON4, AT1G31750, ACS9, AT5G03580, CDKC;1, AT5G24355, ftsh10, AT3G06220, ATSTE14B, AT1G50970, PRA1.B3,
AUR2, AT1G65560, AT3G45851, AGL103, PWD, AT2G46550, GALS1, AT1G13920, AT2G34170, AT5G55893, ABCG2, AT1G09820, AT3G07195, AT1G58037, AT1G05870, AT1G53760, AT4G31320, AT4G24170, LCR31, AT1G17030, PEX11D, GLR2.4, AT1G63520, AT5G03820, AT1G52820,
AT1G24575, AT3G15860, AT1G34490, ARPC1A, AT1G22570, AT1G50100, AT2G32070, AT1G74410, RALFL19, AT1G33530, AT3G59080, MES6, TTN8, AT5G22791, AT1G12211, AT3G56891, AT1G21395, AT5G07910, AT5G23390, CID9, AT3G58860, RAB28, AT4G26580, SUT2, ERL2,
RTFL19, AT3G13680, AT2G24290, AT1G20967, AT5G58120, U1A, AT5G48200, CRK26, CRK40, AT4G19720, AT1G66900, RPS14, AT1G57860, AT1G44941, AT5G11325, ZCF125, AT2G47560, RD2, UXS3, AT4G17990, AT4G29110, AT2G29030, AT5G44400, AT2G30670, MIR172d,
AT5G23750, AT1G12320, AT2G03460, AT1G77480, AT4G14225, CP31B, AT4G24290, HCT, AT1G32910, AT2G39540, NDL3, AT1G61450, HSFB4, AT2G03380, CNGC16, AT4G04980, AT3G14520, FUC1, AT1G63205, CHLM, AT1G09794, AT3G12190, AT2G03810, IDL3, AT5G08090,
GXMT1, AT1G54220, GUT15, SNC1, AT2G40400, GLTP3, AT5G15690, AT1G09812, AT2G21380, AT1G72780, AT4G28811, AT5G33370, AT5G36080, HA8, SPDS3, RPS10B, AT3G56360, WAG1, AT5G45440, COPT5, AT5G11470, AT5G55350, AT1G29880, AT1G72510, ECHIA,
RABA1g, MYB85, NF-YB3, KNAT7, MIR164a, AT3G49330, AT3G01430, AT4G27900, AT3G45310, AT3G59480, SULTR4;1, AT4G36680, MAPKKK5, CLE12, AT3G57950, AT4G22517, AT2G10340, BG1, AT5G53640, WDL1, AT5G59305, AT4G05380, AT1G23040, AT5G06790, AT5G63690,
CYCD5;1, AT4G36860, HAT14, AT5G39390, AT2G18840, AT1G09870, HEMA2, AT4G17560, sks14, RFC1, AT3G43180, AT2G25510, PLA2-GAMMA, AT5G18420, UCC2, AT2G01023, AT3G09950, UKL5, AT1G11170, AT2G15640, PHOT1, AT1G11970, PUM22, AT3G45260, PROPEP5,
AT1G10810, AT4G08555, AT1G64120, AT3G02100, AT1G18160, AT5G46530, AT3G52700, ZFP11, AT4G38690, RGP3, AT5G19070, AT3G15700, ABCI16, BZIP49, SCRL27, HMA5, AT1G22651, CRL, AT3G49925, AT1G49110, AT3G01202, TIL, CPK5, AT3G01472, AT1G75550,
AT2G42760, MIR319a, AT5G67220, AT2G27280, AT4G22758, TMAC2, AT1G47480, AT5G56560, GTR1, C2, AT3G05858, MHK, AT1G70720, AT1G64920, PMT1, PKS2, AT3G47170, AT2G32450, AT2G46160, IQD26, AT5G18920, AT2G21210, AT4G01610, NHL3, GDU2,
AT1G10190, AT5G42570, AT1G27990, AT5G40880, AT5G64230, AT5G01120, MPK17, AT3G44780, MST1, AT3G17750, AT1G43005, NHL1, AT1G04500, AT1G22010, AT3G57020, AT2G44400, AT5G44360, KT1, AT4G32020, CYP710A1, FYPP1, AT1G72500, AT1G66460, AT3G05910, AT1G07500,
VIT1, AT1G61500, AT2G23270, AT5G51920, AT4G18100, AT5G56400, CIPK19, AUD1, AT5G66070, SEC, AT4G36988, AT1G10690, UBP6, AT5G48210, AT1G11520, AT5G18362, AT1G79770, AT2G41451, AT3G04650, AT1G32930, AT2G28720, AT2G15300, AT1G31390, AT5G38130, RRP41,
AT1G56045, XTH18, CYCA2;4, DOF4.7, AT1G60525, AT1G25300, AT2G40450, AT2G41150, AT4G26380, AT4G29030, NMT1, AT1G30795, YUC6, AT5G28010, AT1G80245, AT5G40348, AT3G51670, FHY1, AT1G23050, AT2G24170, CIP1, AT5G65120, AT3G15040, SYTD, ATTRX4,
AT1G61470, STM, AT2G38150, TTL3, AT3G05746, AT1G15850, RTFL9, AT1G61095, AT5G19150, AT5G49900, GLP4, AT5G13610, GAUT2, PLSP1, BGLU46, AT5G04710, AT1G53370, AT5G20700, AT1G33820, AT1G03506, TIM50, AT5G42010, ROPGAP3, AT5G20260, UMAMIT36,
AT2G26695, AT3G04250, NAC057, PELPK2, CYP707A2, AT1G72180, AT2G43230, AT3G02430, AT5G45320, FIP2, AT3G58400, AT5G65180, RIC2, DAR2, AT1G31335, AT2G05294, URH1, OPT5, GATA14, AT5G15570, AT1G77930, AT1G16950, AT2G42960, RLM3, AT1G57777,
AT4G24015, AT4G34220, WAKL5, AT1G32760, AT2G21230, AT4G36610, AAP4, AT3G07730, AT1G19170, AT5G65040, PLDGAMMA1, CPK14, AT1G70630, AT5G03450, PGSIP3, AT1G77890, NAC010, SKOR, AT2G28090, AT4G30310, NAC042, AT2G20362, SAUR26, SnRK1.3, NAC073,
DRT112, AT4G20820, AT5G07610, AT5G09430, AT3G49650, ELP6, AT2G26470, AT3G53040, AT1G53815, AT5G22660, UNE9, EGL3, AT5G24040, LCR19, AT5G60060, AT2G36440, AT2G28605, AT1G55240, CKS, AT1G30830, AT1G58050, AT3G01930, AT5G02000, CNBT1, AT2G05330,
MUB6, AT2G24330, PGAZAT, AT3G18330, FMA, AT3G15055, AT4G16190, PCK2, TBL19, ASML2, AT3G49305, AT3G63290, NDB2, TRFL8, FRS8, AT1G51890, NAC024, AT5G50500, BON2, AT2G30220, AT2G20970, AT1G23520, NAC053, AT1G76770, AT2G30840,
AT1G35420, YUC7, SCP2, AT3G19300, AT3G17770, AT5G22850, AT4G00040, AT1G79630, AT1G49560, AT3G09540, scpl28, CIPK26, SCRL14, CF9, AT1G56150, PAP16, AT1G76892, AT1G48220, AT3G62840, AT3G49890, AT5G54940, AT1G44120, AT1G33470, AT3G28540, AT3G57460,
LUL4, AT4G19370, AT2G22790, HDH, ATCHX1, RALFL29, AT5G62900, ENODL3, AT4G11680, MAC5B, SCL33, AT3G59260, AT4G16180, AT3G48020, MYB120, AT1G16270, AT5G48040, NRPD2B, AT1G66940, ABO6, AT2G38900, RANGAP1, PERK4, AT5G43190, SGT,
AT3G54290, AT1G51355, CFM3A, RAN-1, AT5G16870, IAA29, AT3G20720, AT3G48240, AT3G48790, AT5G13440, AT1G67855, Phox4, MIR851, AT5G19760, AT5G47590, AT4G01703, CYP86A2, AT1G79150, MSS1, AT2G24310, UBC12, AT5G57820, ABCA8, RHL41, ACT11,
eIF6B, AT5G48190, RCI2B, RALFL24, MEB1, AT5G19860, AT3G19508, AT1G59710, AT4G23900, TMN6, AT4G13220, AT5G55520, AT2G02880, AT5G17360, AT3G61930, CIP4, AT1G76630, AT5G06220, NIMIN1, WR3, AT1G69470, AT4G16008, SRS, AT3G13660, AT2G38100,
AGL86, PUP6, AT1G15350, AT1G62690, PDLP8, GATL3, AT1G68470, ERF53, HAP13, AT1G63300, AT1G35183, AT5G05820, VSR6, U2.3, DOX1, AT3G46500, ASY3, AGP25, AT4G30650, AT5G10660, AT2G02660, DGK3, AT2G33390, AT2G43030, AT1G01180,
AT5G03452, AT3G11395, AT5G22545, AT4G02620, GPT, AT4G03505, OPT4, AT1G70390, TPI, AGP6, AT3G61960, AT5G53100, AT1G13485, CRF5, PAM1, AT1G04680, NFD1, UXS6, AT3G22600, AT1G49180, AT1G74610, LCR15, HA7, AT1G73655, AT3G45760,
AT2G40070, ASN3, AT5G45020, AT3G46800, DRT101, PMI15, THAS1, SPP2, AT4G37710, CESA4, AT5G01215, AT4G24231, AT2G03750, PPOX, AT3G03852, AT5G41110, CML30, APEM9, MEE69, FLA2, FNR2, BON1, AGL83, ABCD2, ORC3,
AT1G44180, AT2G02890, AT5G40960, PI, AT5G18750, AT5G04160, AT2G10450, CXE20, AT1G04425, AT2G41410, ACD2, HUB2, AT3G25490, AT1G48400, EMB1895, AT1G63535, AT4G17660, AT2G46735, AT4G09940, AT4G03590, emb2170, MKK8, AT2G44930, NAKR1, AT3G19240,
AT1G79190, AT4G25845, AT1G62130, AT3G22072, CRF9, AT2G45530, AT5G57200, AT1G80380, AT2G43340, AT4G39040, AT3G03140, AT4G16530, AT2G34300, AT1G77932, UGT76D1, AT2G24250, sks10, PUB17, AT5G46115, AT1G23052, CRK13, GLE1, AT3G60070, AT1G63740, HMT-1,
SEOR1, AT1G74860, RHA2A, WAK2, XTH9, AT1G67520, AT5G58720, AT3G27630, CDT1B, AT1G32470, MAP65-9, AT3G12860, CSLB01, OVA6, AT5G24810, AT3G25060, AT3G28610, WRKY22, AHA10, ATL9, AT5G20660, OEP6, ERH3, AT2G24370, AT2G16592

Regulon: SMB binding targets
Family: NAC
Product: NAC (No Apical Meristem) domain transcriptional regulator superfamily protein
GEO sample: GSM1925596
